# retinitis pigmentosa 70

Organism: Rattus norvegicus
Source: Rat Genome Database disease ontology annotations
Evidence codes: ISO sequence orthology

A retinitis pigmentosa that has material basis in mutation in the PRPF4 gene on chromosome 9q32.

Genes annotated directly (1):
- Prpf4 (pre-mRNA splicing tri-snRNP complex factor PRPF4): ISO from OMIM; ISO from ClinVar PMID:17576681

Identifier: DOID:0110392
Synonyms: PRPF4-related condition; RP70
Parent terms: is a autosomal dominant disease; is a retinitis pigmentosa
